Organism: Homo sapiens
Source: DGIdb

Targets (4):
- DPP4 (dipeptidyl peptidase 4): inhibitor; GuideToPharmacology
- DPP8 (dipeptidyl peptidase 8): inhibitor; GuideToPharmacology
- DPP9 (dipeptidyl peptidase 9): inhibitor; GuideToPharmacology
- FAP (fibroblast activation protein alpha): inhibitor; GuideToPharmacology

Compound: COMPOUND 9 [PMID: 20718420]
